COPG1 (Homo sapiens): relations recorded in curated interaction databases

COPG1 interacts with AARSD1 (IntAct) [PMID 25036637]; ADNP (BioGRID) [PMID 35831314]; AGR2 (BioGRID) [PMID 30575818]; AHCY (IntAct) [PMID 28877994]; ANKRD55 (BioGRID) [PMID 31620119]; ANO7 (BioGRID) [PMID 32176628]; AP3D1 (BioGRID) [PMID 26344197]; ARCN1 (IntAct/DIP/BioGRID/HPRD) [PMID 8940050, 9751720, 12388752, 14729954, 22802617, 22863883 and 5 more]; ARF1 (BioGRID/HPRD) [PMID 10720466]; ARF4 (BioGRID) [PMID 35844135]; ARF5 (BioGRID) [PMID 35844135]; ARF6 (BioGRID) [PMID 35844135]; ARHGAP24 (BioGRID) [PMID 36168627]; ARHGEF10 (BioGRID) [PMID 22863883]; ARHGEF10L (BioGRID) [PMID 32203420]; ARMC5 (BioGRID) [PMID 35687106]; ASXL2 (BioGRID) [PMID 36180891]; ATG101 (BioGRID) [PMID 20562859]; ATL2 (IntAct/BioGRID) [PMID 28514442, 33961781, 35271311]; ATL3 (BioGRID) [PMID 35271311]; AURKA (BioGRID) [PMID 32989298]; B3GAT1 (BioGRID) [PMID 34079125]; BAP1 (BioGRID) [PMID 34591877, 35446349]; BCAP31 (BioGRID) [PMID 35271311]; BCAR1 (IntAct) [PMID 28007913].
COPG1 interacts with BCCIP (BioGRID) [PMID 35831314]; BET1 (IntAct/BioGRID) [PMID 29568061]; BET1L (HPRD) [PMID 12388752]; BIRC3 (BioGRID) [PMID 30948266]; BRCA1 (BioGRID) [PMID 26831064]; BRF2 (IntAct/BioGRID) [PMID 17353931]; BTF3 (BioGRID) [PMID 33644029]; C3orf52 (BioGRID) [PMID 33961781]; C9orf78 (BioGRID) [PMID 35241646]; CACYBP (IntAct) [PMID 25036637]; CANX (IntAct/BioGRID) [PMID 29568061]; CCAR2 (BioGRID) [PMID 26344197]; CCDC107 (IntAct/BioGRID) [PMID 28514442, 33961781]; CD274 (BioGRID) [PMID 32941674, 36376293]; CD74 (IntAct/BioGRID) [PMID 26186194, 28514442, 30833792, 33961781]; CDC25A (BioGRID) [PMID 28675297]; CDC42 (BioGRID) [PMID 31478661]; CDC5L (IntAct/BioGRID) [PMID 20467437]; CFTR (IntAct/BioGRID) [PMID 26618866, 29924966, 31324722, 35156780, 36012204]; CHMP4C (BioGRID) [PMID 31586073]; CLEC12B (BioGRID) [PMID 33961781]; COPA (IntAct/BioGRID/HPRD) [PMID 9751720, 12388752, 14729954, 22939629, 26344197, 28514442 and 3 more]; COPB1 (IntAct/DIP/BioGRID/HPRD) [PMID 8940050, 9482852, 9751720, 10982407, 11056392, 12388752 and 10 more]; COPB2 (IntAct/BioGRID/HPRD) [PMID 9751720, 10921873, 10982407, 12388752, 14729954, 22863883 and 6 more]; COPE (IntAct/BioGRID/HPRD) [PMID 9751720, 10921873, 12388752, 22863883, 22939629, 26344197 and 4 more].
COPG1 interacts with COPG2 (IntAct/BioGRID/HPRD) [PMID 11056392, 12388752, 22939629, 28514442, 33961781]; COPZ1 (BIND/IntAct/DIP/BioGRID/HPRD) [PMID 8858162, 9482852, 9751720, 11056392, 18356299, 22863883 and 5 more]; COPZ2 (BioGRID/HPRD) [PMID 10921873, 10982407, 11056392, 14729954, 33961781]; CTDP1 (IntAct/BioGRID) [PMID 31240132]; CTTN (IntAct) [PMID 28877994]; CUL3 (BioGRID) [PMID 35563538]; CYLD (BioGRID) [PMID 31067453]; DDB2 (BioGRID) [PMID 22863883]; DDRGK1 (BioGRID) [PMID 32807901]; DEPDC1B (BioGRID) [PMID 32203420]; DEPTOR (BioGRID) [PMID 35216969]; DHRS7 (BioGRID) [PMID 35271311]; DRD1 (BioGRID/HPRD) [PMID 11893085]; DRD3 (IntAct/DIP) [PMID 22802617]; DUSP22 (BioGRID) [PMID 28675297]; DUSP3 (BioGRID) [PMID 28675297]; EBAG9 (BioGRID) [PMID 34079125]; EFTUD2 (BioGRID) [PMID 28515276]; EGLN3 (BioGRID) [PMID 26972000]; EIF3C (BioGRID) [PMID 35831314]; ELOVL5 (BioGRID) [PMID 34079125]; ELP1 (BioGRID) [PMID 35831314]; EMC4 (BioGRID) [PMID 27342126]; EMD (BioGRID) [PMID 34079125]; EP300 (BioGRID) [PMID 33742100].
COPG1 interacts with EPHA1 (IntAct/BioGRID) [PMID 35384245]; EPHA8 (IntAct/BioGRID) [PMID 35384245]; ERGIC2 (IntAct/BioGRID) [PMID 28514442, 33961781, 34079125]; ERGIC3 (IntAct/BioGRID) [PMID 28514442, 33961781]; ESR1 (BioGRID) [PMID 23403292]; ESR2 (BioGRID) [PMID 29509190]; ESYT1 (BioGRID) [PMID 35271311]; FAM204A (BioGRID) [PMID 26472760]; FAM20C (BioGRID) [PMID 32149426]; FAS (BioGRID) [PMID 34917906]; FBXW7 (BioGRID) [PMID 33658012]; FGFR1 (IntAct/BioGRID) [PMID 35384245]; FGFRL1 (IntAct/BioGRID) [PMID 28514442]; FLT4 (IntAct/BioGRID) [PMID 35384245]; FN1 (BioGRID) [PMID 19738201]; FOXA1 (BioGRID) [PMID 27926873]; FOXB1 (IntAct/BioGRID) [PMID 25609649]; FOXS1 (IntAct/BioGRID) [PMID 25609649]; FYN (BioGRID) [PMID 33961781]; GBF1 (IntAct/BioGRID) [PMID 19039328, 30567983]; GCN1 (BioGRID) [PMID 26344197]; GEMIN4 (BioGRID) [PMID 35271311]; GJA1 (BioGRID) [PMID 34079125]; GJD3 (BioGRID) [PMID 34079125]; GLRA2 (BioGRID) [PMID 26186194].
COPG1 interacts with GNB2 (BioGRID) [PMID 37689310]; GOLPH3 (BioGRID) [PMID 34473204]; GOLPH3L (BioGRID) [PMID 34473204]; GRAMD1A (BioGRID) [PMID 35271311]; GSK3B (BioGRID) [PMID 30711629]; GSTK1 (IntAct) [PMID 17353931]; H2AX (IntAct/BioGRID) [PMID 21900206]; HDAC6 (BioGRID) [PMID 35676659]; HDLBP (BioGRID) [PMID 36244648]; HERC2 (BioGRID) [PMID 25476789]; HIF1AN (IntAct/BioGRID) [PMID 26972000]; HLA-A (BioGRID) [PMID 11884415]; HLA-B (IntAct) [PMID 17353931]; HSPA1A (BioGRID) [PMID 32687490]; HSPA1B (BioGRID) [PMID 32687490]; HSPA7 (BioGRID) [PMID 32687490]; HUWE1 (BioGRID) [PMID 25147182]; ILK (IntAct/BioGRID) [PMID 17353931]; INSIG1 (BioGRID) [PMID 32322062]; JUN (IntAct) [PMID 25609649]; KAT6A (BioGRID) [PMID 36180891]; KCNJ10 (IntAct/BioGRID) [PMID 26186194, 28514442, 33961781]; KEAP1 (IntAct/BioGRID) [PMID 19615732]; KIF14 (BioGRID) [PMID 31586073]; LMBR1L (BioGRID) [PMID 31073040].
COPG1 interacts with LRRK2 (IntAct) [PMID 31046837]; MAGED1 (IntAct/BioGRID) [PMID 17353931]; MALAT1 (BioGRID) [PMID 28973437]; MAPT (IntAct) [PMID 35063084]; MCM2 (BioGRID) [PMID 25963833]; MDP1 (BioGRID) [PMID 28675297]; MECOM (BioGRID) [PMID 30462309]; MLF2 (IntAct) [PMID 25036637]; MOCS1 (BioGRID) [PMID 33961781]; MST1R (IntAct/BioGRID) [PMID 35384245]; MYC (IntAct/BioGRID) [PMID 17314511, 17353931, 29467282]; MYO1B (BioGRID) [PMID 35271311]; NAPA (IntAct) [PMID 28877994]; NAPG (IntAct) [PMID 28877994]; NGEF (BioGRID) [PMID 32203420]; NHLRC2 (BioGRID) [PMID 31594818]; NOLC1 (BioGRID) [PMID 35271311]; NPM1 (BioGRID) [PMID 23402259]; NR2C2 (BioGRID) [PMID 30463901]; NTRK1 (BioGRID) [PMID 25921289]; NUDCD1 (IntAct/BioGRID) [PMID 25036637, 28514442, 33961781, 35271311]; OGFOD1 (BioGRID) [PMID 35831314]; OPTN (BioGRID) [PMID 33545068]; PACSIN2 (BioGRID) [PMID 35831314]; PHB2 (IntAct/BioGRID) [PMID 17353931].
COPG1 interacts with PHF23 (BioGRID) [PMID 35831314]; PHF5A (BioGRID) [PMID 35831314]; PHGDH (IntAct) [PMID 28877994]; PLEKHA4 (BioGRID) [PMID 31091453]; PLEKHA7 (IntAct) [PMID 28877994]; PMS2 (BioGRID) [PMID 17148452]; POU5F1 (BioGRID) [PMID 26687479]; PPBP (IntAct/BioGRID) [PMID 21988832]; PPM1G (BioGRID) [PMID 35271311]; PPP4C (BioGRID) [PMID 35831314]; PRKCSH (IntAct/BioGRID) [PMID 26186194, 28514442]; PRKN (BioGRID) [PMID 32929329, 35256949, 35509820]; PTGES3 (HPRD) [PMID 11056392]; PTGES3L-AARSD1 (IntAct) [PMID 25036637]; PTP4A1 (BioGRID) [PMID 28675297]; RABGAP1 (BioGRID) [PMID 22863883]; RAD18 (BioGRID) [PMID 27377895]; RAF1 (BioGRID) [PMID 36244648]; RARA (BioGRID) [PMID 23402259]; RHOF (BioGRID) [PMID 31871319]; RHOG (IntAct) [PMID 33513601]; RHOQ (HPRD) [PMID 12134073]; RNF123 (BioGRID) [PMID 29676528]; RNF126 (BioGRID) [PMID 26508657]; RNF2 (BioGRID) [PMID 24457600].
COPG1 interacts with RNF4 (BioGRID) [PMID 32521226]; RPN1 (IntAct) [PMID 28877994]; RPRD1B (IntAct) [PMID 28877994]; RPS6KA1 (BioGRID) [PMID 31678930]; RPSA (IntAct) [PMID 28877994]; RRBP1 (IntAct) [PMID 28877994]; RRP1B (IntAct) [PMID 20926688]; RSPRY1 (IntAct) [PMID 28877994]; RUFY1 (BioGRID) [PMID 22863883, 36282215]; RYBP (IntAct) [PMID 34316702]; SACM1L (BIND/IntAct/BioGRID/HPRD) [PMID 14527956, 33961781]; SAFB (IntAct) [PMID 28877994]; SCYL1 (BioGRID) [PMID 30631079, 35271311, 35831314]; SCYL3 (BioGRID) [PMID 33961781, 35271311]; SDC4 (IntAct) [PMID 28877994]; SEC13 (IntAct) [PMID 28877994]; SEC23A (IntAct) [PMID 28877994]; SEC23B (IntAct) [PMID 28877994]; SEC24C (IntAct) [PMID 28877994]; SEC61B (BioGRID) [PMID 33961781, 34079125]; SEC62 (BioGRID) [PMID 33961781]; SEH1L (IntAct) [PMID 28877994]; SEMA7A (IntAct) [PMID 28877994]; SENP3 (BioGRID) [PMID 26511642]; SEPHS1 (IntAct) [PMID 28877994].
COPG1 interacts with SEPTIN2 (IntAct) [PMID 28877994]; SEPTIN7 (IntAct) [PMID 28877994]; SERPINH1 (IntAct) [PMID 28877994]; SET (IntAct) [PMID 28877994]; SETD1A (IntAct) [PMID 28877994]; SF1 (IntAct) [PMID 28877994]; SF3A3 (BioGRID) [PMID 35831314]; SF3B1 (BioGRID) [PMID 26344197]; SF3B2 (BioGRID) [PMID 26344197]; SF3B3 (BioGRID) [PMID 26344197]; SFPQ (IntAct) [PMID 28877994]; SGF29 (IntAct) [PMID 28877994]; SGTA (IntAct) [PMID 28877994]; SH3GL1 (IntAct) [PMID 28877994]; SH3KBP1 (IntAct) [PMID 28877994]; SHKBP1 (IntAct) [PMID 28877994]; SIPA1L3 (IntAct) [PMID 28877994]; SIRT7 (BioGRID) [PMID 22586326]; SLBP (IntAct) [PMID 28877994]; SLC15A3 (IntAct/BioGRID) [PMID 30833792]; SLX4 (IntAct) [PMID 19596235]; SMC1A (BioGRID) [PMID 35831314]; SMC3 (BioGRID) [PMID 26344197, 35831314]; SMN1 (IntAct) [PMID 28877994]; SMN2 (IntAct) [PMID 28877994].
COPG1 interacts with SMTN (IntAct) [PMID 28877994]; SNRNP70 (IntAct) [PMID 28877994]; SNW1 (IntAct/BioGRID) [PMID 20467437, 28877994]; SNX9 (IntAct) [PMID 28877994]; SOD1 (IntAct/BioGRID) [PMID 29128334]; SORBS1 (IntAct) [PMID 28877994]; SORBS2 (IntAct) [PMID 28877994]; SPDL1 (BioGRID) [PMID 30258100]; SPINT1 (IntAct) [PMID 28877994]; SPTAN1 (IntAct) [PMID 28877994]; SPTBN1 (IntAct) [PMID 28877994]; SQSTM1 (IntAct) [PMID 28877994]; SRC (IntAct) [PMID 28877994]; SRRM2 (IntAct) [PMID 28877994]; SRRT (IntAct) [PMID 28877994]; SSR1 (IntAct) [PMID 28877994]; STAG2 (BioGRID) [PMID 35831314]; STAU1 (BioGRID) [PMID 36232890]; STIP1 (BioGRID) [PMID 33239621]; STK4 (IntAct) [PMID 23386615]; STOML2 (IntAct) [PMID 28877994]; STON2 (IntAct) [PMID 28877994]; SUMO2 (BioGRID) [PMID 32786267]; SUN2 (IntAct) [PMID 22555292]; TAP1 (BioGRID) [PMID 11884415].
COPG1 interacts with TAPBP (BioGRID/HPRD) [PMID 11884415]; TCP1 (BioGRID) [PMID 22863883]; TELO2 (BioGRID) [PMID 22863883]; TES (BioGRID) [PMID 28378594]; TGOLN2 (IntAct/BioGRID) [PMID 29568061]; TLE3 (BioGRID) [PMID 22863883]; TMED10 (IntAct/BioGRID) [PMID 9472029, 9751720, 11056392]; TMED9 (IntAct) [PMID 9472029]; TMEM17 (IntAct/BioGRID) [PMID 26638075]; TMEM216 (IntAct/BioGRID) [PMID 26638075]; TMEM41B (BioGRID) [PMID 30352685]; TNFSF13B (IntAct/BioGRID) [PMID 30833792]; TP53 (BioGRID) [PMID 32807901]; TRAF6 (IntAct) [PMID 17353931]; TRIM28 (BioGRID) [PMID 29955894]; TRIM67 (BioGRID) [PMID 36215168]; TSC22D1 (IntAct) [PMID 17353931]; TTI1 (BioGRID) [PMID 22863883]; UBE2M (BioGRID) [PMID 28581483]; URI1 (BioGRID) [PMID 35271311]; VCP (BioGRID) [PMID 35562734]; VIRMA (BioGRID) [PMID 29507755]; WBP2 (BioGRID) [PMID 27578003]; WDR5 (BioGRID) [PMID 33022573]; WEE2-AS1 (BioGRID) [PMID 36168628].
COPG1 interacts with XAB2 (BioGRID) [PMID 35831314]; XPO1 (BioGRID) [PMID 26673895]; ZFPL1 (BioGRID) [PMID 34079125]; ZNF598 (BioGRID) [PMID 28685749]; ZRANB1 (BioGRID) [PMID 35944360].
COPG1 is in a complex with ARCN1 (IntAct) [PMID 14681455, 14729954, 17360540, 33378371]; COPA (IntAct) [PMID 14681455, 14729954, 17360540, 33378371]; COPB1 (IntAct) [PMID 14681455, 14729954, 17360540, 33378371]; COPB2 (IntAct) [PMID 14681455, 14729954, 17360540, 33378371]; COPE (IntAct) [PMID 14681455, 14729954, 17360540, 33378371]; COPZ1 (IntAct) [PMID 14681455, 14729954, 17360540, 33378371]; COPZ2 (IntAct) [PMID 14681455, 14729954, 17360540, 33378371].